Organism: Mus musculus
Source: miEAA, GO Annotations indirect mature

microRNAs (8):
- mmu-miR-9-5p
- mmu-miR-185-5p
- mmu-miR-434-3p
- mmu-miR-690
- mmu-miR-203-5p
- mmu-miR-200a-3p
- mmu-miR-324-3p
- mmu-miR-680

microRNA set: mesenchymal stem cell differentiation (GO:0072497)
